Organism: Homo sapiens
Source: GenCC gene-disease validity submissions

Genes (1):
- ABCA12 (ATP binding cassette subfamily A member 12): strong (autosomal recessive, PanelApp Australia) PMID:19664001 PMID:31168818

Disease: autosomal recessive congenital ichthyosis
Identifier: MONDO:0017265
